Organism: Candida tropicalis MYA-3404
Source: Gene Ontology annotations
Aspect: biological process
Evidence codes: IEA electronic annotation

Genes annotated directly: acts upstream of or within, IEA (5):
DCP2 MEC1 CTRG_02403 PPH21 RAD53

Further genes annotated to more specific terms (4):
AFL1, ATG1, IPK1, KCS1

GO term: regulation of autophagy
Any process that modulates the frequency, rate or extent of autophagy. Autophagy is the process in which cells digest parts of their own cytoplasm.
Identifier: GO:0010506
Parent terms: is a regulation of catabolic process
Regulates: regulates autophagy
Child terms with annotated genes: positive regulation of autophagy (4)
